# carboxylic acid transmembrane transport

Organism: Homo sapiens
Source: miEAA, miRPathDB GO Biological process mature

microRNAs (5):
hsa-miR-191-5p, hsa-miR-184, hsa-miR-451a, hsa-miR-33a-5p, hsa-miR-126-3p
